GO term: midbody
Species: Bos taurus
Database: Gene Ontology annotations
Description: A thin cytoplasmic bridge formed between daughter cells at the end of cytokinesis. The midbody forms where the contractile ring constricts, and may persist for some time before finally breaking to complete cytokinesis.
Identifier: GO:0030496
Parent terms: is a cellular anatomical structure
Child terms with annotated genes: Flemming body (15)
Aspect: cellular component
Evidence codes: IBA biological aspect of ancestor; IDA direct assay; IEA electronic annotation; ISS sequence or structural similarity

Genes annotated directly (20):
- ABRAXAS2 (abraxas 2, BRISC complex subunit): colocalizes with, ISS; IEA
- ARF6 (ADP ribosylation factor 6): is active in, IEA
- AURKB (aurora kinase B): located in, IDA PMID:20739377; IEA; ISS | is active in, IBA
- CYLD (CYLD lysine 63 deubiquitinase): colocalizes with, ISS
- DCDC1 (doublecortin domain containing 1): is active in, IBA
- ENTR1 (endosome associated trafficking regulator 1): is active in, IBA | located in, ISS; IEA
- FLCN (folliculin): colocalizes with, ISS; IEA
- HEPACAM2 (HEPACAM family member 2): is active in, IBA | located in, ISS; IEA
- KLHDC8B (kelch domain containing 8B): is active in, IBA | located in, IEA; ISS
- KLHL9 (kelch like family member 9): is active in, IBA | located in, IEA; ISS
- MAP10 (microtubule associated protein 10): is active in, IBA | located in, ISS; IEA
- MITD1 (microtubule interacting and trafficking domain containing 1): colocalizes with, IBA; IEA | located in, IEA
- MTCL1 (microtubule crosslinking factor 1): is active in, IBA
- PDXP (pyridoxal phosphatase): colocalizes with, IEA; ISS
- PGRMC1 (progesterone receptor membrane component 1): located in, IDA PMID:20739377
- PKP4 (plakophilin 4): colocalizes with, ISS | located in, IEA
- SPAST (spastin): colocalizes with, ISS; IEA | located in, IEA
- SVIL (supervillin): located in, IDA PMID:20309963; IEA
- TEX14 (testis expressed 14, intercellular bridge forming factor): located in, IEA; ISS | is active in, IBA
- USP50 (ubiquitin specific peptidase 50): is active in, IBA

Genes annotated directly: located in, IEA (68):
INCENP, DDX11, ZFYVE19, PRC1, SEPTIN6, ARL2BP, OSGIN1, RASGEF1B, ANKRD45, SLC2A1, TTC28, EML3, RNF8, CHMP4C, SCCPDH, URB2, MTCL2, KATNAL1, MAPRE3, CHMP1B, PTCH1, BIRC6, KIF14, NEK2, SEPTIN7,
CLIC4, NAT10, TRAPPC14, CHMP5, VPS4A, CTDP1, PPP1CC, UVRAG, KIF4A, CHMP6, PKN2, KIF13A, CENPE, GEM, KIF20B, CHMP3, LUZP1, SSH1, MAP7D2, SH3GLB1, ECT2, SIRT2, CCDC146, LZTS2, SEPTIN1,
ARL8B, CRMP1, USP8, SEPTIN2, VPS37B, GNAI2, HSPA5, PIK3C3, CHMP4A, IQGAP1, TBCK, RAB11FIP3, MICAL3, EML4, RALB, KATNA1, SHCBP1, HSP90B1

Genes annotated directly: located in, IEA; ISS (6):
- ATXN10 (ataxin 10)
- CEP44 (centrosomal protein 44)
- GNAI1 (G protein subunit alpha i1)
- IST1 (IST1 factor associated with ESCRT-III)
- NUDC (nuclear distribution C, dynein complex regulator)
- TXNDC9 (thioredoxin domain containing 9)

Genes annotated directly: is active in, IBA | located in, IEA (5):
ALKBH4, CEP126, CEP55, RAB11FIP4, RACGAP1

Genes annotated directly: located in, ISS; IEA (20):
AGBL5, ANKRD54, BIRC5, CCDC124, CCDC69, CDC42, DCTN3, DNM2, EXOC3, MICAL1, PKN1, PLK1, RAB8A, RHOA, SEPTIN12, SPART, SSNA1, TTC23L, YPEL5, ZFYVE26

Genes annotated directly: located in, ISS (5):
- ANXA11 (annexin A11)
- ARL3 (ADP ribosylation factor like GTPase 3)
- CDK1 (cyclin dependent kinase 1)
- KIF20A (kinesin family member 20A)
- RACK1 (receptor for activated C kinase 1)

Further genes annotated to more specific terms (8):
- EXOC1 (exocyst complex component 1)
- EXOC7 (exocyst complex component 7)
- VPS4B (vacuolar protein sorting 4 homolog B)
- EXOC2 (exocyst complex component 2)
- KIF23 (kinesin family member 23)
- PDCD6IP (programmed cell death 6 interacting protein)
- CNTRL (centriolin)
- NUP62 (nucleoporin 62)
